PMC7229173-41467 2020 16199 MOESM4 ESM.xlsx-DOWN-Unnamed 1
Homo sapiens, Enrichr library Rummagene signatures

Study: PMC7229173
Set type: gene sets mined from supplementary tables of open-access papers
Resource: https://rummagene.com/

Labelled down (21):
CTU2, CRELD1, DOC2A, CLDN18, CFAP54, FOXR1, FAM117A, DMKN, DOK3, COL8A1, CREB5, DNASE1, CTSV, CKM, FLRT2, CXCR5, CCDC154, CD22, FLNC, CTSL, CSTA
